ARHGAP21
Homo sapiens, miEAA, NPInter mature

microRNAs (32):
hsa-miR-105-3p, hsa-miR-1228-3p, hsa-miR-183-3p, hsa-miR-188-3p, hsa-miR-1910-5p, hsa-miR-197-3p, hsa-miR-202-3p, hsa-miR-22-3p, hsa-miR-26a-1-3p, hsa-miR-26a-2-3p, hsa-miR-298, hsa-miR-3132, hsa-miR-3162-5p, hsa-miR-329-3p, hsa-miR-361-3p, hsa-miR-362-3p, hsa-miR-365a-3p, hsa-miR-411-3p, hsa-miR-425-3p, hsa-miR-4320, hsa-miR-466, hsa-miR-516a-3p, hsa-miR-552-3p, hsa-miR-567, hsa-miR-575,
hsa-miR-577, hsa-miR-603, hsa-miR-624-3p, hsa-miR-630, hsa-miR-664a-3p, hsa-miR-764, hsa-miR-942-5p
